Organism: Homo sapiens
Source: Human Reference Atlas ASCT+B tables
Organ: large intestine

Gene markers (2):
CD1A, CD207

Protein markers (2):
CD207, CD1A

Cell type: langerhans cells, large intestine
Located in: epithelium
